Organism: Homo sapiens
Source: miEAA, miRWalk Pathways mature

microRNAs (44):
- hsa-miR-21-5p
- hsa-miR-324-5p
- hsa-miR-101-3p
- hsa-miR-26b-5p
- hsa-miR-335-5p
- hsa-miR-17-5p
- hsa-miR-375-3p
- hsa-miR-148a-3p
- hsa-miR-488-3p
- hsa-miR-16-5p
- hsa-miR-92a-3p
- hsa-miR-10a-5p
- hsa-miR-186-5p
- hsa-miR-27a-3p
- hsa-let-7b-5p
- hsa-miR-130b-3p
- hsa-miR-744-5p
- hsa-miR-505-3p
- hsa-let-7e-5p
- hsa-miR-423-5p
- hsa-miR-99a-5p
- hsa-miR-331-3p
- hsa-miR-29c-3p
- hsa-miR-155-5p
- hsa-miR-23a-3p
- hsa-miR-19b-3p
- hsa-miR-142-3p
- hsa-miR-98-5p
- hsa-miR-7-5p
- hsa-miR-27b-3p
- hsa-miR-589-3p
- hsa-miR-484
- hsa-miR-93-5p
- hsa-miR-425-5p
- hsa-miR-124-3p
- hsa-miR-193b-3p
- hsa-miR-106a-5p
- hsa-miR-30a-5p
- hsa-miR-34a-5p
- hsa-miR-100-5p
- hsa-miR-92b-3p
- hsa-miR-1-3p
- hsa-miR-103a-3p
- hsa-miR-128-3p

microRNA set: P04380 Cortocotropin releasing factor receptor signaling pathway
